Organism: Homo sapiens
Source: miEAA, GO Annotations indirect mature

microRNAs (45):
hsa-miR-1-3p hsa-miR-106a-3p hsa-miR-122-5p hsa-miR-1247-3p hsa-miR-181a-5p hsa-miR-181b-5p hsa-miR-181c-5p hsa-miR-181d-5p hsa-miR-1972 hsa-miR-206 hsa-miR-21-5p hsa-miR-2276-3p hsa-miR-24-3p hsa-miR-3689d hsa-miR-377-5p hsa-miR-383-3p hsa-miR-4262 hsa-miR-4284 hsa-miR-4534 hsa-miR-4537 hsa-miR-4643 hsa-miR-4650-5p hsa-miR-4684-3p hsa-miR-4772-3p hsa-miR-504-3p
hsa-miR-506-5p hsa-miR-544a hsa-miR-564 hsa-miR-6086 hsa-miR-613 hsa-miR-6134 hsa-miR-642a-3p hsa-miR-642b-3p hsa-miR-6514-5p hsa-miR-662 hsa-miR-6799-5p hsa-miR-6851-5p hsa-miR-6880-5p hsa-miR-7161-3p hsa-miR-7847-3p hsa-miR-7977 hsa-miR-8064 hsa-miR-8082 hsa-miR-8485 hsa-miR-891b

microRNA set: sphingoid biosynthetic process (GO:0046520)
